GO term: site-specific recombinase activity
Species: Pseudomonas aeruginosa PAO1
Database: Gene Ontology annotations
Description: Catalysis of the formation of new phosphodiester bonds between a pair of short, unique target DNA sequences.
Identifier: GO:0009009
Synonyms: RecA-family recombinase activity
Parent terms: is a integrase activity
Child terms with annotated genes: tyrosine-based site-specific recombinase activity (3)
Aspect: molecular function
Evidence codes: IBA biological aspect of ancestor; IEA electronic annotation

Genes annotated directly (2):
- xerD (site-specific tyrosine recombinase XerD): enables, IEA
- PA0728 (bacteriophage integrase): enables, IBA

Further genes annotated to more specific terms (1):
- sss (site-specific tyrosine recombinase XerC)
